Organism: Homo sapiens
Source: DGIdb

Targets (4):
- PIK3CA (phosphatidylinositol-4,5-bisphosphate 3-kinase catalytic subunit alpha): inhibitor; GuideToPharmacology
- PIK3CB (phosphatidylinositol-4,5-bisphosphate 3-kinase catalytic subunit beta): inhibitor; GuideToPharmacology
- PIK3CG (phosphatidylinositol-4,5-bisphosphate 3-kinase catalytic subunit gamma): inhibitor; GuideToPharmacology
- PIK3CD (phosphatidylinositol-4,5-bisphosphate 3-kinase catalytic subunit delta): inhibitor; GuideToPharmacology

Compound: COMPOUND 2Q [PMID: 30986068]
